cortical amygdalar area
Mus musculus, Alliance of Genome Resources curated wild-type expression

Identifier: EMAPA:38333
Parent terms: part of subpallium
Aspect: anatomical structure

Genes expressed here (2):
- Dmrt2 (doublesex and mab-3 related transcription factor 2): (TS28, RNA in situ) PMID:41630050
- Dmrtb1 (DMRT-like family B with proline-rich C-terminal, 1): (TS28, RNA in situ) PMID:41630050
